GO term: MutLbeta complex
Species: Canis lupus familiaris
Database: Gene Ontology annotations
Description: A heterodimer involved in the recognition of base-base and small insertion/deletion mismatches. In human the complex consists of two subunits, MLH1 and PMS1.
Identifier: GO:0032390
Synonyms: MLH1/PMS1 complex
Parent terms: is a mismatch repair complex; is a nuclear protein-containing complex
Aspect: cellular component
Evidence codes: IEA electronic annotation

Genes annotated directly (2):
- MLH1 (mutL homolog 1): part of, IEA
- PMS1 (PMS1 homolog 1, mismatch repair system component): part of, IEA
